keratinocyte differentiation
Danio rerio, FishEnrichr library Phenotype GeneRIF Predicted zscore

Set type: genes predicted for the term from their co-expression with genes already linked to it

Genes (75):
- ackr3b (atypical chemokine receptor 3b)
- ajuba (ajuba LIM protein)
- akt2 (AKT serine/threonine kinase 2)
- alcamb (activated leukocyte cell adhesion molecule b)
- amotl2a (angiomotin like 2a)
- anxa3a (annexin A3a)
- aqp3a (aquaporin 3a)
- arf1 (ARF GTPase 1)
- cav1 (caveolin 1)
- cd2ap (CD2 associated protein)
- cdh1 (cadherin 1, type 1, E-cadherin (epithelial))
- cemip2 (cell migration inducing hyaluronidase 2)
- cfl1l (cofilin 1 (non-muscle), like)
- cldnb (claudin b)
- cldne (claudin e)
- col1a1b (collagen, type I, alpha 1b)
- creb3l2 (cAMP responsive element binding protein 3 like 2)
- csnk1da (casein kinase 1, delta a)
- ctnna1 (catenin alpha 1)
- cxadr (CXADR cell adhesion molecule)
- cyp26a1 (cytochrome P450 family 26 subfamily A member 1)
- dlx3b (distal-less homeobox 3b)
- dusp6 (dual specificity phosphatase 6)
- dvl2 (dishevelled segment polarity protein 2)
- elavl1a (ELAV like RNA binding protein 1a)
- elovl7b (ELOVL fatty acid elongase 7b)
- enc3 (ectodermal-neural cortex 3)
- epcam (epithelial cell adhesion molecule)
- erbb3a (erb-b2 receptor tyrosine kinase 3a)
- fbl (fibrillarin rRNA 2'-O-methyltransferase)
- fgfr1a (fibroblast growth factor receptor 1a)
- foxq1a (forkhead box Q1a)
- foxq1b (forkhead box Q1b)
- ftr82 (finTRIM family, member 82)
- fzd7b (frizzled class receptor 7b)
- gcm2 (GCM transcription factor 2)
- gfpt1 (glutamine--fructose-6-phosphate transaminase 1)
- gpc4 (glypican 4)
- grhl1 (grainyhead like transcription factor 1)
- grhl3 (grainyhead like transcription factor 3)
- gspt1l (G1 to S phase transition 1, like)
- ism1 (isthmin 1)
- itga6b (integrin subunit alpha 6b)
- itgav (integrin subunit alpha V)
- itgb3a (integrin subunit beta 3a)
- itpr3 (inositol 1,4,5-trisphosphate receptor, type 3)
- jupa (junction plakoglobin a)
- klf17 (KLF transcription factor 17)
- krt8 (keratin 8)
- lamb1a (laminin subunit beta 1a)
- lum (lumican)
- myh9a (myosin, heavy chain 9a, non-muscle)
- myo5b (myosin VB)
- net1 (neuroepithelial cell transforming 1)
- pak2a (p21 protein (Cdc42/Rac)-activated kinase 2a)
- panx1a (pannexin 1a)
- pard6gb (par-6 family cell polarity regulator gamma b)
- pkp2 (plakophilin 2)
- plxnb2a.1 (plexin b2a, tandem duplicate 1)
- ror2 (receptor tyrosine kinase-like orphan receptor 2)
- slc26a2 (solute carrier family 26 member 2)
- snai1a (snail family zinc finger 1a)
- spint1a (serine peptidase inhibitor, Kunitz type 1 a)
- st14a (ST14 transmembrane serine protease matriptase a)
- tdgf1 (teratocarcinoma-derived growth factor 1)
- tfap2c (transcription factor AP-2 gamma (activating enhancer binding protein 2 gamma))
- tjp3 (tight junction protein 3)
- tmprss4a (transmembrane serine protease 4a)
- tp63 (tumor protein p63)
- vangl2 (VANGL planar cell polarity protein 2)
- vclb (vinculin b)
- wls (Wnt ligand secretion mediator)
- wnt5b (wingless-type MMTV integration site family, member 5b)
- yap1 (Yes1 associated transcriptional regulator)
- ybx1 (Y box binding protein 1)
